# lateral (parvicellular) part of MD

Organism: Mus musculus
Source: Enrichr library Allen Brain Atlas
Set type: genes expressed above or below the brain average in a brain structure
Resource: http://www.brain-map.org/

Up-regulated or higher (301):
Abhd12b, Acsl3, Adamts15, Adamts19, Adarb1, Adarb2, Adgra1, Adgrf1, Adra2b, Afap1, Agfg1, AIM1, Amotl1, Amt, Anapc7, Ankrd33, Ankrd34c, Apbb2, Apol6, Arl3, Arsj, Asf1a, Atf4, Atp10a, Atp11a,
Atp11c, Avpi1, B4galt5, Bmal1, Bok, C11ORF57, C11ORF65, C12ORF45, C15ORF26, C17ORF74, C1qtnf6, C2ORF88, C9ORF142, Cacna1c, Cacna1g, Cacng5, Ccdc134, Ccdc136, Cdkl1, Chrna4, Chst10, Chst11, Chst2, Chst8, Clmn,
Cnksr3, Cntn4, Col12a1, Col25a1, Col2a1, Colec11, Creg1, Ctnnb1, Ctnnbip1, Ctnnd1, Ctrc, Cwh43, Cxcl5, Ddah1, Ddhd1, Cit, Dhx35, Dus4l, Egr4, Elf1, Elmo1, Eml1, Eml3, Endou, Entrep1,
Hlf, Epha1, Epha8, Ero1b, Esyt2, Extl3, F2r, Fabp1, Fah, Fam110b, Fam20c, Far2, Fem1c, Fhdc1, Flnb, Frmpd4, Fryl, Gabra4, Gabrd, Galnt17, Gask1a, Gbe1, Gbx2, Rgs16, Gdf11,
Gdpd5, Gjc1, Gkn2, Gnb3, Gpat2, Gpr12, Gpr151, Gpr153, Gpr4, Grid2ip, Grk5, Grm1, Gss, Gsto2, Gtf2ird1, Hes3, Hip1r, Hjv, Hrh3, Iah1, Id4, Ifnb1, Igf1r, Il15ra, Inpp4b,
Inpp5a, Iqce, Irag1, Irf8, Irs2, Kcna4, Kcnc2, Kcnj12, Kitl, Klk10, L1cam, Lef1, LHFP, Loxl2, Lrp10, Lrrtm1, Lrtm2, Lsm6, Ly6g6c, Lypd6, Lyrm4, Maob, Map3k8, Marco, Mbip,
Mcub, Meox2, Mgst2, Mospd2, Mrps28, Myo1b, Myo3b, Myo5c, Nanos3, Ndc80, Necab1, Nfatc1, Nherf1, Nin, Nrip3, Nt5dc3, Ntng1, Oc90, Ogg1, Olr1, Opn3, Oprm1, Or14j1, Or4c3, Or6n1,
Osbpl3, Osbpl5, Otx2, Pakap, Pappa2, Paqr8, Pcdha5, Pcdhgc3, Pcp4, Pcsk9, Pde7b, Pdp1, Phactr4, Phlpp1, Pkmyt1, Plcb4, Plekha7, Plekhg1, Pmvk, Pou5f2, Ppp2r5d, Ppp4r4, Prc1, Prkcd, Prkch,
Prkg2, Prox1, Prr11, Pstpip1, Ptpn14, Ptpn3, Ptpn4, Rab37, Rab3c, Rabepk, Rad50, Ramp3, Rasl11a, Rbfox1, Rbm45, Rbms1, Rcsd1, Rhbdd3, Rhobtb3, Rhoc, Rims2, Rims3, Ripk4, Rnf220, Rora,
Rorb, Rreb1, Rtl3, Rybp, Samd5, Scai, Scarf1, Sdk2, Secisbp2l, Sema4g, Septin10, Setd7, Sh3d19, Shc1, Shc3, Shisa9, Shisal1, Slc23a2, Slc29a1, SLC35E2B, Slc7a13, Slitrk6, Smad2, Sntb1, Snx29,
Snx31, Socs6, Sptlc2, Srgap1, St3gal4, St6galnac1, St6galnac3, Stard6, Stox1, Stxbp4, Styxl2, Sun2, Syt9, Taf1, Tafa4, Tanc1, Tbck, Tcf7l2, Tecta, Tekt5, Tektl1, Thsd7b, Tiam1, Timp3, Tlcd4,
Tln2, Tlr9, Tmem163, Tnnt1, Trpc3, Trpm2, Trpm6, Tspan14, Ttc19, UTP14C, Vangl1, Vgll2, Wnk2, Xkr9, Xrra1, Xylt2, Ybey, Zap70, Zbp1, Zcchc3, Zdhhc22, Zfhx3, Zfp423, Zfp579, Zfp804a,
Zmat4

Down-regulated or lower (300):
Cabp7, Mlc1, Npffr2, Kcnip1, Radil, Gna15, Slc33a1, Adgrl2, Aff4, Pan3, Col6a2, Pax9, Vangl2, Sorcs1, Penk, Gstm4, Dlg2, Meis2, Sardh, Slc16a6, Oxa1l, Slc22a13, Lmo2, Slc16a14, Lsm2,
Dctd, Hpcal1, Retn, Prkacb, Coq4, Dok5, Msrb2, Rnf213, Ncr1, Afdn, Cd200r1, Izumo1r, Pcsk1, Ppp1r7, Taf4b, Tmem100, Taf5, Dnajb12, Tent5a, Cnga2, Grxcr2, Cdkn2c, Rnf128, Slc68a1, Nrap,
Cmtm3, Slc32a1, Adra1a, Ap1g2, N4bp2l1, Lair1, Gmds, KIAA1522, Ppm1d, Adh7, Hsd17b2, Xk, Insyn2a, Atp8a1, Zdhhc20, Gpr37, Fam76b, Adam33, Mageh1, Atp2b4, Sema3a, Scg3, Asphd2, Art4, Ppip5k2,
Bach1, Cdkn2b, Gjd2, Cnr1, Gad2, Trappc2l, Gmfb, Zg16, Negr1, Nfxl1, Ipmk, Slc27a2, Gng11, Col6a1, Glis2, Arhgap22, Grpr, Gpr85, Atp13a3, Gad1, P2ry12, Ano9, Spns2, Rcan1, Zbtb39,
Dtnbp1, Dhcr7, Crtac1, Dhrs7, Lca5l, Tgm6, SERPINA3, Fxyd6, Mthfd2, Gnaz, Ints7, Olfml2b, Clip4, Dner, Cdh23, Pid1, Dpysl4, Zfp354a, Cntd1, Cblc, Phactr1, Inhbc, Tulp4, Krt7, Ctss,
Bub1, Pard3, Adcy7, Ell3, Soat2, Gse1, Erbb4, Rbbp8, Ids, Sst, Fscn2, Nutf2, Fstl5, Otof, Golt1a, Dcaf17, Rps20, Ugp2, KIAA0895, Nsmce1, Fosl2, Slc5a3, Prelid3a, Tmem218, Gtf2h2,
Cbx3, Gmppa, Clu, Rgs10, Atp6v0a4, Nat2, Arl5b, Cpa1, Slc6a1, ZNF420, Kcnv2, Sdf2, Mrps2, Chst15, Prss12, Dpf2, Tmprss6, Hdac7, Ccdc39, Apoc2, Htra1, Mc4r, Hpca, Gpr171, Slc5a11,
Reln, Elf2, Dgkd, Tfap2a, Slc26a8, Ryr2, Ssh2, Guca1b, Lcmt1, B4galt6, Arhgef12, Pfkfb3, Ecel1, Vamp4, Slc30a4, Fuz, Mapre1, Rps12, Socs5, Rassf8, Mtfr1, Pkig, Ssbp2, Entpd6, Dlk1,
Sema5b, Elovl3, Rax, Ubash3b, Brd3, Kcnk13, Itfg1, Pde11a, Poc5, Arnt2, Cdx2, Parm1, Rapgef4, Tle3, Agtr1a, Scamp3, Cacna1h, Samd4, Sgpp1, Tac1, Tmprss11d, Kcnc4, Prmt2, Ido1, Eif4enif1,
Slc16a4, Alcam, Tnfrsf12a, Cygb, Hnmt, C5ar1, Lipc, Fbn1, Snrnp27, Crhr1, Marcksl1, Muc6, Otud6b, Pthlh, Brd8, Fhl5, Mex3a, Lrrc8e, Trerf1, Lias, Rbmx2, Sla, Crybb1, Psenen, Fundc1,
Usp25, Frrs1, Tmeff1, Tmem125, Rasgef1c, Ifi204, Mpped2, Muc5b, Slc9a6, Plaat3, C17ORF62, Vat1l, Mcrip2, Sgcd, Rabl3, Rerg, Klhl8, Trpc7, Hcrtr1, Lrrtm3, Ubxn8, Ngef, Slc19a2, Grem2, Rtl5,
Rps19, Erbb2, Clptm1l, Dscam, Tnpo1, Sfrp1, Igsf3, Best2, Dcbld1, Slc22a5, Slc35b2, S1pr1, Pipox, Tpp1, Tmt1b, Neto1, Septin14, Cyp20a1, Kifc1, Serpini1, Mbnl3, Inpp5f, Leprot, Srgap3, Shroom2
